# maintenance of mitochondrion location

Organism: Caenorhabditis elegans
Source: Gene Ontology annotations
Aspect: biological process
Evidence codes: IMP mutant phenotype

Any process in which a mitochondrion is maintained in a specific location within a cell and prevented from moving elsewhere.

Genes annotated directly (1):
- sorb-1 (SH3 domain-containing protein;Sorbin and SH3 domain-containing protein 1 homolog): involved in, IMP PMID:28978740

Identifier: GO:0051659
Synonyms: maintenance of mitochondria localization
Parent terms: is a mitochondrion localization; is a maintenance of organelle location
